Curated Gene Ontology annotations of one organism
Evidence codes: EXP inferred from experiment; ISS sequence or structural similarity

host cell nuclear envelope (cellular component, GO:0044199)
- ORF4 (Movement protein): located in, EXP PMID:15971210

host cell periplasmic space (cellular component, GO:0044229)
- ORF3/ORF5 (Readthrough protein P3-RTD): located in, ISS

membrane (cellular component, GO:0016020)
- ORF3/ORF5: located in, EXP PMID:7975225

Organism: Barley yellow dwarf virus-PAV
